Endothelin-converting enzyme (ECE)
Therapeutic Target Database, clinical trial target

Synonyms: Endothelin converting enzyme

Drugs by highest clinical status
Phase 2: SLV 306 (modulator); SLV-334 (modulator)
Phase 1: SLV-338 (modulator)
Terminated: WS-75624B (modulator); SM-19712 (inhibitor)
Investigative: Phosphoramidon (inhibitor)
